# normal growth on amiloride

Organism: Schizosaccharomyces pombe
Source: PomBase single-locus phenotype annotations

A phenotype in which vegetative cell population growth is normal (i.e. indistinguishable from wild type) in a medium containing amiloride.

Genes whose perturbation gives this phenotype (1):
- ste20 (target of rapamycin complex 2 subunit ste20): ste20+ (wild_type, Overexpression, cell growth assay) PMID:10467002

Identifier: FYPO:0001148
Synonyms: normal cell population growth in presence of amiloride; normal cell population growth on amiloride; normal vegetative cell population growth on amiloride
Parent terms: is a normal vegetative cell population growth
